CORUM Protein Complexes
Organism: Homo sapiens
Source: Harmonizome
Proteins participating in complexes by manual literature curation

CNKSR1 (CNK1 homodimer complex)
FHL2 (FHL2 homodimer complex)
PRMT2 (PRMT2 homodimer complex)
HTR1D (HTR1D homodimer complex)
BIRC6 (Birc6 homodimer complex)
STAT5B (STAT5B homodimer complex)
AXL (AXL homodimer complex)
ENG (Endoglin homodimer complex)
ADRB2 (ADRB2 homodimer complex)
BCL2 (Bcl2 homodimer complex)
BIRC5 (Survivin homodimer complex)
SRI (SRI homodimer complex)
CD247 (Cd247 homodimer complex)
MYOM1 (MYOM1 homodimer complex)
NMI (NMI homodimer complex)
CAV1 (Caveolin-1 homodimer complex)
TERF1 (TERF1 homodimer complex)
S100A6 (CACY homodimer complex)
PTGS1 (COX1 homodimer complex)
HTR1B (HTR1B homodimer complex)
CD3E (Cd3e homodimer complex)
WHRN (Whrn homodimer complex)
TLE1 (TLE1 homodimer complex)
STAT5A (STAT5A homodimer complex)
NTF4 (NTF4 homodimer complex)
PTGS2 (PTGS2 homodimer complex)
IL12A (IL12A homodimer complex)
MAD1L1 (MAD1L1 homodimer complex)
LEPR (LEPR homodimer complex)
TYROBP (DAP12 signaling homodimer complex)
